# Estrogens, Catechol

Organism: Homo sapiens
Source: Harmonizome dataset CTD Gene-Chemical Interactions
Set type: chemical
Association: gene-chemical associations by manual literature curation
Measurement: association by literature curation

Genes (9):
COMT CYP17A1 CYP1A1 GSTM1 GSTT1 MAPK1 MAPK3 SULT1A1 UGT1A1

Link: http://ctdbase.org/detail.go?type=chem&acc=D002393
